# retrotransposon nucleocapsid (GO:0000943)

Organism: Saccharomyces cerevisiae
Source: YeastEnrichr library GO Cellular Component 2018
Set type: genes annotated to a Gene Ontology cellular component

Genes (90):
- YAR009C (truncated gag-pol fusion protein)
- YAR010C (gag protein)
- YBL005W-A (gag protein)
- YBL005W-B (gag-pol fusion protein)
- YBL100W-A (gag protein)
- YBL100W-B (gag-pol fusion protein)
- YBR012W-A (gag protein)
- YBR012W-B (gag-pol fusion protein)
- YCL019W (gag-pol fusion protein)
- YCL020W (gag protein)
- YDR034C-C (gag protein)
- YDR034C-D (gag-pol fusion protein)
- YDR098C-A (gag protein)
- YDR098C-B (gag-pol fusion protein)
- YDR170W-A (gag protein)
- YDR210C-C (gag protein)
- YDR210C-D (gag-pol fusion protein)
- YDR210W-A (gag protein)
- YDR210W-B (gag-pol fusion protein)
- YDR261C-C (gag protein)
- YDR261C-D (gag-pol fusion protein)
- YDR261W-A (gag protein)
- YDR261W-B (gag-pol fusion protein)
- YDR316W-A (gag protein)
- YDR316W-B (gag-pol fusion protein)
- YDR365W-A (gag protein)
- YDR365W-B (gag-pol fusion protein)
- YER137C-A (gag protein)
- YER138C (gag-pol fusion protein)
- YER159C-A (gag protein)
- YER160C (gag-pol fusion protein)
- YFL002W-A (gag-pol fusion protein)
- YFL002W-B (gag protein)
- YGR027W-A (gag protein)
- YGR027W-B (gag-pol fusion protein)
- YGR038C-A (gag protein)
- YGR038C-B (gag-pol fusion protein)
- YGR109W-A (gag protein)
- YGR109W-B (gag-pol fusion protein)
- YGR161C-C (gag protein)
- YGR161C-D (gag-pol fusion protein)
- YGR161W-A (gag protein)
- YGR161W-B (gag-pol fusion protein)
- YHL009W-A (gag protein)
- YHL009W-B (gag-pol fusion protein)
- YHR214C-B (gag-pol fusion protein)
- YHR214C-C (gag protein)
- YIL082W-A (gag-pol fusion protein)
- YJL113W (gag-pol fusion protein)
- YJL114W (gag protein)
- YJR026W (gag protein)
- YJR027W (gag-pol fusion protein)
- YJR028W (gag protein)
- YJR029W (gag-pol fusion protein)
- YLR035C-A (gag-pol fusion protein)
- YLR157C-A (gag protein)
- YLR157C-B (gag-pol fusion protein)
- YLR227W-A (gag protein)
- YLR227W-B (gag-pol fusion protein)
- YLR256W-A (gag protein)
- YLR410W-A (gag protein)
- YLR410W-B (gag-pol fusion protein)
- YML039W (gag-pol fusion protein)
- YML040W (gag protein)
- YML045W (gag-pol fusion protein)
- YML045W-A (gag protein)
- YMR045C (gag-pol fusion protein)
- YMR046C (gag protein)
- YMR050C (gag-pol fusion protein)
- YMR051C (gag protein)
- YNL054W-A (gag protein)
- YNL054W-B (gag-pol fusion protein)
- YNL284C-A (gag protein)
- YNL284C-B (gag-pol fusion protein)
- YOL103W-A (gag protein)
- YOL103W-B (gag-pol fusion protein)
- YOR142W-A (gag protein)
- YOR142W-B (gag-pol fusion protein)
- YOR192C-A (gag protein)
- YOR192C-B (gag-pol fusion protein)
- YOR343W-A (gag protein)
- YOR343W-B (gag-pol fusion protein)
- YPL257W-A (gag protein)
- YPL257W-B (gag-pol fusion protein)
- YPR137C-A (gag protein)
- YPR137C-B (gag-pol fusion protein)
- YPR158C-C (gag protein)
- YPR158C-D (gag-pol fusion protein)
- YPR158W-A (gag protein)
- YPR158W-B (gag-pol fusion protein)
